# negative regulation of neuron death (GO:1901215)

Organism: Rattus norvegicus
Source: miEAA, GO Annotations indirect mature

microRNAs (25):
- rno-let-7d-5p
- rno-miR-1-3p
- rno-miR-10b-5p
- rno-miR-124-3p
- rno-miR-134-5p
- rno-miR-138-5p
- rno-miR-140-5p
- rno-miR-150-5p
- rno-miR-15b-5p
- rno-miR-16-5p
- rno-miR-17-5p
- rno-miR-181a-5p
- rno-miR-195-5p
- rno-miR-200a-3p
- rno-miR-203a-3p
- rno-miR-206-3p
- rno-miR-27a-3p
- rno-miR-29a-3p
- rno-miR-29b-3p
- rno-miR-320-3p
- rno-miR-34a-5p
- rno-miR-376b-5p
- rno-miR-93-5p
- rno-miR-98-5p
- rno-miR-9a-5p
